# hsa-miR-1307-3p

Organism: Homo sapiens
Source: ENCORI (starBase), predicted sites supported by Argonaute CLIP-seq

Targets (398):
SLC7A1, FARP1, P3H1, RBM38, IGF1R, LMBR1, HMG20B, IPPK, ACTB, DFFA, HSDL1, BSDC1, CASZ1, UBE2O, RRAGD, AARS2, MLLT6, CRAMP1, RRBP1, PIGM, SIPA1L3, LONRF1, AKT1S1, USP22, POLR2J3,
CTSD, METTL16, ACVR2B, LSS, SEPTIN6, DDOST, COX20, NIPA1, PHLDA3, HIC2, CACUL1, MYO1C, ABHD2, ZNF362, EEIG1, MTR, BANF1, NDRG4, TATDN2, ORC6, CDC34, SNX22, ANKRD11, DNMBP, RBM15B,
JADE1, ATXN1L, PDPK1, TMEM138, NRARP, GNPNAT1, NXT1, ALCAM, AGRN, MTX3, IQSEC1, TSPAN14, MTDH, FOXO3, GALNT10, HSPG2, ZBTB39, ASXL2, RNF44, CRY2, CYTH3, TMEM129, AP1B1, RAD9A, BTBD7,
PDLIM5, KIF1B, NEDD4L, CYP20A1, ZFYVE26, PHF20, WNK2, MRPL4, TMEM161A, STAT3, PIK3R3, CD81, TGOLN2, RHBDD2, AGAP1, LMAN2, ADAMTS9, STK40, MCM3, SLC35B4, CLASP1, UQCC1, PGPEP1, MBD3, MIGA1,
SEPTIN5, CYB5D1, TMPO, MVD, GFOD1, SAMD8, ARHGEF11, ERC1, SIN3B, AGPAT3, MRPL54, NLE1, NCLN, SSR3, HELLS, GNL3L, ARFRP1, GATAD1, HOXB6, NCOA7, CCM2, TTLL12, HILPDA, ATP6V0E2, SLC4A2,
BCL9L, GRK3, ELAC2, ALPP, STAU1, ZIC5, LRRC14, ZMIZ2, RUBCN, MYL9, SS18L1, NUP62, BTRC, ELAVL1, CERCAM, GLTP, ZBTB16, RAB3B, RAP1GAP2, BCL9, TSLIG3A, ATP6V0C, MGRN1, UBN2, ZC3H4,
SDC4, EFHD2, TNRC6B, ELL, FAM229A, NUP210, NCS1, NHERF1, VWA1, VPS37B, CDH5, ARFGAP1, ZNF664, ONECUT3, NDUFA11, XRCC2, AC000093.1, IFITM3, COL5A1, DAB2IP, C19orf25, PHACTR4, ZNF12, NTHL1, ATP6V0A1,
TSN, PPP1R12C, CAVIN1, KIF3B, SLC36A1, SREBF1, JCAD, ABI2, ZNF562, ACHE, FOXK1, NAA60, LARGE2, PRSS8, CCND2, SLC7A5, KDM4B, SIRT3, TP53I11, TYMS, HES4, NOM1, SEMA4B, ZNF282, HACD3,
KMT2C, TMEM158, HOXD11, NELFB, BMPR2, SLC2A1, SLC27A1, INTS1, LPCAT1, TRIM56, CPM, IGFBP5, ATP6V0B, SH3GL1, SCARF2, VOPP1, LUC7L3, PTMS, AFG3L2, ENTR1, SCRIB, SLC35E2B, FBH1, KCNN4, FOXQ1,
FOXRED1, KIF3A, PIP5K1C, ENTPD4, SLC22A11, ALDH4A1, MSL3, TET3, MAGT1, GJC1, NACC1, BAG1, LCOR, FER, CDKN2B, CDC123, AC105052.3, WBP2, MAPK8IP3, ZNF714, ERGIC1, GATAD2A, KLHDC3, BCL2L1, PRRT3,
CFAP97, SMCR8, TBC1D22A, SLC37A3, ULK1, DKC1, MYH10, CYTH1, ACVR1B, STK38, ZBTB8A, MXI1, H2BC21, PDXK, EIF3B, MAF, ITGB2, SURF4, TBX1, AC093525.2, APP, LRRC8B, LDLR, PAQR6, NSMF,
UPK3BL1, SETD5, WDR82, EBP, SLC23A2, PIEZO1, CABLES2, JAG2, SELENON, TSC22D1, MEF2D, ZNF652, CLK2, MTA1, MYBL2, DCAF10, ICMT, ACIN1, KIF2C, PDIA3, CRK, MED13, TNNT2, ITGA3, NFYC,
GINS1, SCAP, POPDC1, PMM2, BRF1, S100A13, GPR107, TAGLN3, IRAK2, MECP2, USP10, GP1BB, SLC35E1, C5orf24, MLEC, SOX2, ENGASE, NUP188, IFITM2, PXN, SYT11, MMACHC, GIGYF1, GATAD2B, ARFGEF3,
SREBF2, CERK, MYDGF, PPARA, PLXNA2, FLII, COMT, RSL1D1, SOX12, SFT2D3, TMEM203, KDM6B, RAC1, RAF1, CUL1, CARM1, GLB1L2, UBXN2A, COLGALT1, MAP3K11, LPIN1, PTPA, TARDBP, PODXL, PPP1R3B,
PDIA4, RNF166, FAM53C, C2orf68, PXDN, TAB1, CHMP6, PPP6R1, REXO1, NEO1, CREB3L2, TIMM13, LBR, RRP7A, OPTN, MYRF, RTN1, NAP1L4, TMT1A, CARD10, PEG10, CDS2, FOXC1, SLC6A8, CACNB1,
AKT2, PLCXD1, UPK3BL2, SIK2, KPNB1, YIPF5, BHMT2, FBXL16, SYNGR2, LTO1, MINDY2, KPNA6, SAV1, PPP5C, FEM1A, ZNF440, TNPO2, CIC, PROSER3, NIP7, HDAC7, METTL2B, TRAM2
